PMC2797270__F8
Homo sapiens, Harmonizome dataset PFOCR Pathway Figure Associations 2023

Summary of Trif-biased signaling and selective p38 activation by sMLA (Pathway Figure Optical Character Recognition, )

Study: PMC2797270
Link: https://pfocr.wikipathways.org/figures/PMC2797270__F8.html
Set type: pathway

Genes (7):
CD14 MAL LBP IRF3 TBK1 MYD88 TLR4
